Gene set: MED9
Species: Homo sapiens
Database: Enrichr library BioPlex 2017
Set type: proteins that physically interact with the named protein or belong to its complex
Resource: http://bioplex.hms.harvard.edu/

Genes (12):
- CARM1 (coactivator associated arginine methyltransferase 1)
- CCNC (cyclin C)
- CDK19 (cyclin dependent kinase 19)
- CDK8 (cyclin dependent kinase 8)
- MED1 (mediator complex subunit 1)
- MED18 (mediator complex subunit 18)
- MED19 (mediator complex subunit 19)
- MED21 (mediator complex subunit 21)
- MED7 (mediator complex subunit 7)
- NRGN (neurogranin)
- SPAG9 (sperm associated antigen 9)
- TCL1B (TCL1 family AKT coactivator B)
